# no induction of antimicrobial peptide expression after infection WBPhenotype:0002460

Organism: Caenorhabditis elegans
Source: WormEnrichr library Phenotypes WormBase 2018
Set type: genes associated with a phenotype

Genes (319):
pmt-1, his-52, ints-8, gas-1, ndub-6, sna-2, C16A3.5, F54D1.6, his-62, cdc-25.3, col-73, his-4, mltn-12, F10E9.4, T09A5.5, cct-3, eif-2Bdelta, his-69, timm-17B.1, icd-2, nsy-1, rpb-8, elo-2, cox-6C, npp-20,
ccf-1, nol-14, ant-1.1, mog-4, C01A2.4, tba-4, mrps-35, xpo-1, rack-1, nuo-2, xrn-2, rbmx-2, col-20, T02H6.1, hecd-1, Y52B11A.10, atp-4, rpb-7, F23H11.5, ubc-6, smgl-1, eif-2gamma, nduf-7, pri-2, crn-3,
cap-2, xpo-2, K09E4.1, T08D2.6, snu-66, F42A8.1, atad-3, uncp-18, snf-12, pab-1, pabp-2, his-10, F27C8.3, ttc-17, his-20, rnr-1, mcm-3AP, exos-9, msp-38, pold-1, his-26, mrpl-1, his-73, ego-2, Y71H2AM.20,
Y54E10BR.2, eif-2Bbeta, npp-1, his-53, nol-56, Y19D2B.1, plk-1, scpl-4, let-630, ruvb-2, W06E11.1, snr-5, srsx-25, C33D9.3, ntl-4, emg-1, nipi-3, ula-1, let-92, puf-9, lars-1, ndua-5, icln-1, akir-1, mrpl-28,
Y51H7BR.7, unc-52, W04A8.2, Y57G11C.1147, srv-21, sqst-5, cyl-1, dcar-1, F27C1.3, nap-1, sec-11, spt-5, H06I04.3, dlst-1, wdr-46, wars-1, cyc-2.1, cir-1, aka-1, ndub-10, nlp-40, sta-2, nxt-1, utp-20, hmg-4,
slc-25A37, rbm-22, his-16, ndub-2, his-12, his-54, cox-6B, his-64, Y67D8C.22, hars-1, dnc-1, dac-1, F45G2.8, mca-3, mrpl-10, knl-1, nas-37, hhat-2, cox-4, cpsf-2, F52C6.13, qua-1, skr-1, F33D11.10, F45E4.5,
tba-2, cct-8, let-70, snr-3, tars-1, F27C8.2, mag-1, ril-2, ogdh-1, his-60, his-21, eif-3.I, vhp-1, dyci-1, ints-4, agt-1, C16A3.6, ndus-8, his-43, tads-1, unc-37, fbxb-41, wnk-1, his-5, C18A3.3,
dpy-4, ruvb-1, ints-6, prp-19, thoc-2, ins-6, npp-10, smc-4, R186.8, dis-3, rbd-1, dhc-1, F01G4.6, ntl-2.1, cct-4, ahcy-1, F42C5.9, dcaf-1, R08D7.7, K09F6.5, sftd-3, alh-4, nifk-1, ceh-18, znf-622,
nsy-4, T26E3.7, Y45F10D.7, K08C9.7, tsen-54, imp-2, eif-3.E, lin-40, laat-1, Y46G5A.6, mrpl-4, mrps-5, F27C1.4, ZK686.1, mdt-26, msp-37, nuo-6, C42C1.3, his-31, somi-1, let-711, ftt-2, nduf-11, ucr-1, F35F10.14,
ndub-3, his-22, arp-1, pqn-59, dss-1, cic-1, nduf-5, icd-1, his-7, agmo-1, hsp-110, pas-5, inx-8, erfa-3, pyp-1, prp-21, pbs-2, his-46, txdc-12.2, W08D2.9, his-19, nduv-2, frpr-11, dld-1, mrps-30,
usp-39, kle-2, nuo-5, ints-2, mdt-15, ZK686.3, T26G10.1, cacn-1, pas-3, sec-62, utp-14, his-3, K09C6.7, rha-2, rars-1, his-8, eif-3.F, crt-1, ekl-7, his-14, ent-4, R186.3, trm-1, his-56, C37H5.5,
hda-1, T02H6.11, spcs-3, szy-2, K09C6.6, phb-2, nuo-1, K08C9.5, sna-3, his-39, T27E9.2, Y54G9A.7, pkc-3, K08F4.3, nuo-3, msp-56, Y57E12AL.6, rbpl-1, nol-16, col-17, mog-5, K09C6.10, gtbp-1, rnp-4, sap-49,
rpl-34, rpl-38, ima-3, rps-26, mdt-27, kin-20, his-51, eif-2Bgamma, sluh-7, prp-38, cpf-2, tir-1, spg-7, AC8.6, ZK643.5, msp-81, msp-78, dcp-66, byn-1
